Organism: Mus musculus
Source: miEAA, MNDR mature

microRNAs (3):
mmu-miR-134-5p, mmu-miR-194-5p, mmu-miR-33-5p

microRNA set: diabetes mellitus
